UTP23
Saccharomyces cerevisiae, YeastEnrichr library GO Biological Process 2018

Set type: genes annotated to a Gene Ontology biological process

Genes (19):
- CSL4 (exosome non-catalytic core subunit CSL4)
- DIP2 (snoRNA-binding rRNA-processing protein DIP2)
- FCF1 (rRNA-processing protein FCF1)
- FCF2 (Fcf2p)
- KRI1 (Kri1p)
- MAK11 (Mak11p)
- MPP10 (rRNA-processing protein MPP10)
- PNO1 (Pno1p)
- PWP2 (snoRNA-binding rRNA-processing protein PWP2)
- RLP7 (Rlp7p)
- RPS0A (40S ribosomal protein uS2 RPS0A)
- RPS0B (40S ribosomal protein uS2 RPS0B)
- RPS21A (40S ribosomal protein eS21 RPS21A)
- RPS21B (40S ribosomal protein eS21 RPS21B)
- RRP15 (rRNA-processing protein RRP15)
- RRP4 (exosome non-catalytic core subunit RRP4)
- SAS10 (rRNA-processing protein SAS10)
- TOM1 (E3 ubiquitin-protein ligase TOM1)
- UTP20 (Utp20p)
